Organism: Homo sapiens
Source: Gene Ontology annotations
Aspect: cellular component
Evidence codes: IBA biological aspect of ancestor; IDA direct assay; IEA electronic annotation; ISS sequence or structural similarity

Genes annotated directly (9):
- ATP2C1 (ATPase secretory pathway Ca2+ transporting 1): located in, ISS; IEA
- GOLGA2 (golgin A2): is active in, IBA | located in, ISS
- GOLGA8A (golgin A8 family member A): is active in, IBA | located in, IEA
- GOLGA8B (golgin A8 family member B): is active in, IBA | located in, IEA
- GOLGA8IP (golgin A8 family member I, pseudogene): is active in, IBA | located in, IEA
- GPHRA (golgi pH regulator A): is active in, IBA | located in, IDA PMID:18794847
- RAB21 (RAB21, member RAS oncogene family): located in, IDA PMID:15561770
- TMEM115 (transmembrane protein 115): is active in, IBA | located in, IDA PMID:24806965; IEA
- TMEM87A (transmembrane protein 87A): is active in, IBA | located in, IDA PMID:26157166

Genes annotated directly: is active in, IBA (18):
- GOLGA6A (golgin A6 family member A)
- GOLGA6B (golgin A6 family member B)
- GOLGA6C (golgin A6 family member C)
- GOLGA6D (golgin A6 family member D)
- GOLGA8CP (golgin A8 family member C, pseudogene)
- GOLGA8DP (golgin A8 family member D, pseudogene)
- GOLGA8H (golgin A8 family member H)
- GOLGA8J (golgin A8 family member J)
- GOLGA8K (golgin A8 family member K)
- GOLGA8M (golgin A8 family member M)
- GOLGA8N (golgin A8 family member N)
- GOLGA8O (golgin A8 family member O)
- GOLGA8Q (golgin A8 family member Q)
- GOLGA8R (golgin A8 family member R)
- GOLGA8S (golgin A8 family member S)
- GOLGA8T (golgin A8 family member T)
- GPHRB (golgi pH regulator B)
- TMEM87B (transmembrane protein 87B)

Genes annotated directly: located in, IEA (64):
- A3GALT2 (alpha 1,3-galactosyltransferase 2)
- ABO (ABO, alpha 1-3-N-acetylgalactosaminyltransferase and alpha 1-3-galactosyltransferase)
- APH1A (aph-1A gamma-secretase subunit)
- ASAP2 (ArfGAP with SH3 domain, ankyrin repeat and PH domain 2)
- B3GALT6 (beta-1,3-galactosyltransferase 6)
- B4GALNT3 (beta-1,4-N-acetyl-galactosaminyltransferase 3)
- B4GALNT4 (beta-1,4-N-acetyl-galactosaminyltransferase 4)
- B4GALT1 (beta-1,4-galactosyltransferase 1)
- B4GALT2 (beta-1,4-galactosyltransferase 2)
- B4GALT3 (beta-1,4-galactosyltransferase 3)
- B4GALT5 (beta-1,4-galactosyltransferase 5)
- B4GALT6 (beta-1,4-galactosyltransferase 6)
- B4GALT7 (beta-1,4-galactosyltransferase 7)
- CANT1 (calcium activated nucleotidase 1)
- CHPF (chondroitin polymerizing factor)
- CHPF2 (chondroitin polymerizing factor 2)
- CHSY1 (chondroitin sulfate synthase 1)
- CHSY3 (chondroitin sulfate synthase 3)
- COG3 (component of oligomeric golgi complex 3)
- CSGALNACT1 (chondroitin sulfate N-acetylgalactosaminyltransferase 1)
- CSGALNACT2 (chondroitin sulfate N-acetylgalactosaminyltransferase 2)
- FUT1 (fucosyltransferase 1 (H blood group))
- FUT2 (fucosyltransferase 2 (H blood group))
- FUT3 (fucosyltransferase 3 (Lewis blood group))
- FUT4 (fucosyltransferase 4)
- FUT5 (fucosyltransferase 5)
- FUT6 (fucosyltransferase 6)
- FUT7 (fucosyltransferase 7)
- FUT8 (fucosyltransferase 8)
- GAL3ST2 (galactose-3-O-sulfotransferase 2)
- GAL3ST3 (galactose-3-O-sulfotransferase 3)
- GAL3ST4 (galactose-3-O-sulfotransferase 4)
- GALNT1 (polypeptide N-acetylgalactosaminyltransferase 1)
- GALNT2 (polypeptide N-acetylgalactosaminyltransferase 2)
- GALNT3 (polypeptide N-acetylgalactosaminyltransferase 3)
- GGTA1 (glycoprotein alpha-galactosyltransferase 1 (inactive))
- GOLGA3 (golgin A3)
- GOLIM4
- GOLPH3 (golgi phosphoprotein 3)
- GOLPH3L (golgi phosphoprotein 3 like)
- HACE1 (HECT domain and ankyrin repeat containing E3 ubiquitin protein ligase 1)
- INPP5E (inositol polyphosphate-5-phosphatase E)
- MGAT3 (beta-1,4-mannosyl-glycoprotein 4-beta-N-acetylglucosaminyltransferase)
- MOB4 (MOB family member 4, phocein)
- NAGPA (N-acetylglucosamine-1-phosphodiester alpha-N-acetylglucosaminidase)
- NSG1 (neuronal vesicle trafficking associated 1)
- NSG2 (neuronal vesicle trafficking associated 2)
- PITPNM1 (phosphatidylinositol transfer protein membrane associated 1)
- PSENEN (presenilin enhancer, gamma-secretase subunit)
- SAR1A (secretion associated Ras related GTPase 1A)
- SAR1B (secretion associated Ras related GTPase 1B)
- SCFD1 (sec1 family domain containing 1)
- SLC30A5 (solute carrier family 30 member 5)
- SORT1 (sortilin 1)
- ST3GAL1 (ST3 beta-galactoside alpha-2,3-sialyltransferase 1)
- ST3GAL2 (ST3 beta-galactoside alpha-2,3-sialyltransferase 2)
- ST3GAL3 (ST3 beta-galactoside alpha-2,3-sialyltransferase 3)
- ST3GAL4 (ST3 beta-galactoside alpha-2,3-sialyltransferase 4)
- ST6GAL1 (ST6 beta-galactoside alpha-2,6-sialyltransferase 1)
- ST6GAL2 (ST6 beta-galactoside alpha-2,6-sialyltransferase 2)
- TMED2 (transmembrane p24 trafficking protein 2)
- TMED3 (transmembrane p24 trafficking protein 3)
- UXS1 (UDP-glucuronate decarboxylase 1)
- ZDHHC14 (zDHHC palmitoyltransferase 14)

Further genes annotated to more specific terms (3):
SGMS1, ATL1, SLC30A7

GO term: Golgi cisterna membrane
The lipid bilayer surrounding any of the thin, flattened compartments that form the central portion of the Golgi complex.
Identifier: GO:0032580
Synonyms: Golgi apparatus cisterna membrane; Golgi stack membrane
Parent terms: is a organelle membrane; part of Golgi cisterna
Child terms with annotated genes: Golgi cis cisterna membrane (4); Golgi medial cisterna membrane (1); Golgi trans cisterna membrane (2)
